# MP:0000428 abnormal craniofacial morphology

Organism: Mus musculus
Source: Enrichr library MGI Mammalian Phenotype 2017
Set type: genes associated with a phenotype

Genes (104):
Crebbp, Kcnh2, Gpr161, Cdca5, Gorab, Sos1, Apaf1, Igf2r, Xrcc2, Ybx1, Pdpk1, Pkdcc, Cdon, Nxn, Mmp14, Ltbp3, Loxl3, Hand1, Nabp2, Fgf9, Lrig3, Sptbn1, Npr2, Itgb1, Fgfr2,
Pax6, Sumf1, Mgat2, Fuz, Edn1, Hat1, TP63, Fbln5, Anp32b, Diaph3, Smad2, Fkbp10, Six3, Twist2, G3bp1, Slc39a2, Sox3, Stk36, Dync2h1, Rdh10, Crkl, Mecom, Atmin, Nek1, Mks1,
Ttc21b, Trip11, Gli3, Sp8, Sufu, Kat6a, Bmp7, Tmem132a, Frem1, Idua, Dhrs3, Gtf2i, Lpar1, Hesx1, Bbox1, Akap6, Asxl1, Tcof1, Cgn, Ldb1, Rab34, Kars1, Opa1, Brd2, Ift172,
Fig4, Itga4, Shh, HLA-DOA, Sh3pxd2b, Cyp26b1, Hoxb1, Gsc, Slc27a4, Fgfr1, Psat1, Twsg1, Ctsa, Flvcr1, Fgfr3, Mta2, Nog, Lhx3, Sptan1, Smc3, Fgf8, Gtf2ird1, Hoxa2, Ptch1, Ift140,
Tbx15, Dlg1, Mtf1, Hspg2
